galactose 3-O-sulfotransferase activity
Homo sapiens, Gene Ontology annotations

Catalysis of the reaction: N-acetyllactosamine + 3'-phosphoadenosine 5'-phosphosulfate = 3-sulfo-N-acetyllactosamine + adenosine 3',5'-bisphosphate. N-acetyllactosamine residues are found in a number of different carbohydrate types. N-acetyllactosamine can also be written as Gal-beta-(1,4)-GlcNAc.

Identifier: GO:0050694
Synonyms: Gal-3-O-sulfotransferase activity; galactose 3-O-sulphotransferase activity
Parent terms: is a sulfotransferase activity
Child terms with annotated genes: galactosylceramide sulfotransferase activity (4)
Aspect: molecular function
Evidence codes: IBA biological aspect of ancestor; IDA direct assay; IEA electronic annotation; IMP mutant phenotype

Genes annotated directly (4):
- GAL3ST1 (galactose-3-O-sulfotransferase 1): enables, IEA
- GAL3ST4 (galactose-3-O-sulfotransferase 4): enables, IDA PMID:11333265; IDA PMID:14701868; IBA; IEA
- GAL3ST2 (galactose-3-O-sulfotransferase 2): enables, IDA PMID:11029462; IBA; IEA
- GAL3ST3 (galactose-3-O-sulfotransferase 3): enables, IDA PMID:11323440; IDA PMID:11356829; IMP PMID:11356829; IDA PMID:14701868; 2 more
